Organism: Rattus norvegicus
Source: Gene Ontology annotations
Aspect: biological process
Evidence codes: IEA electronic annotation; ISO sequence orthology

Genes annotated directly (2):
- Atad5 (ATPase family, AAA domain containing 5): involved in, IEA; ISO
- Zfp830 (zinc finger protein 830): acts upstream of or within, ISO

Further genes annotated to more specific terms (17):
Brca2 Cdk2 Cdt1 Dna2 Donson Lig1 Mcm2 Mcm3 Mcm4 Pcna Pola1 Rad51 Recql5 Rtel1 Slc25a16 Tk1 Upf1

GO term: nuclear DNA replication
The DNA-dependent DNA replication that occurs in the nucleus of eukaryotic organisms as part of the cell cycle.
Identifier: GO:0033260
Synonyms: DNA replication involved in S phase; DNA replication involved in S-phase; nuclear cell cycle DNA replication
Parent terms: is a cell cycle DNA replication
Child terms with annotated genes: pre-replicative complex assembly involved in nuclear cell cycle DNA replication (1); telomere maintenance via semi-conservative replication (5); DNA replication preinitiation complex assembly (2); nuclear cell cycle DNA replication initiation (6); mitotic DNA replication (12)
